Relations of Homo sapiens MCF2L2 in curated interaction databases, through Pathway Commons

MCF2L2 interacts with ANKFY1 (IntAct/BioGRID) [PMID 32203420]; BIRC6 (BioGRID) [PMID 33961781]; CANX (IntAct/BioGRID) [PMID 30021884]; CDK6 (IntAct/BioGRID) [PMID 28514442, 33961781]; CHCHD2 (BioGRID) [PMID 32203420]; CHRAC1 (IntAct/BioGRID) [PMID 28514442]; CIRBP (BioGRID) [PMID 32203420]; CMYA5 (IntAct) [PMID 19343720]; DISC1 (IntAct) [PMID 31413325]; DPY30 (IntAct/BioGRID) [PMID 32203420]; EXOSC6 (IntAct/BioGRID) [PMID 32203420]; HIC2 (IntAct/BioGRID) [PMID 28514442, 33961781]; IPO9 (IntAct) [PMID 32203420]; KIF20A (BioGRID) [PMID 31586073]; LBR (BioGRID) [PMID 32203420]; LDHB (BioGRID) [PMID 32203420]; MAT2A (BioGRID) [PMID 32203420]; MAX (IntAct/BioGRID) [PMID 32203420]; MEGF10 (IntAct/HPRD) [PMID 12421765, 14681467]; MGA (IntAct/BioGRID) [PMID 32203420]; MRPS14 (IntAct/BioGRID) [PMID 32203420]; MRPS26 (IntAct/BioGRID) [PMID 32203420]; MRPS31 (IntAct/BioGRID) [PMID 32203420]; MYC (IntAct) [PMID 21150319]; NUP205 (IntAct/BioGRID) [PMID 32203420].
MCF2L2 interacts with OLIG2 (IntAct) [PMID 35914814]; PSMD12 (IntAct/BioGRID) [PMID 32203420]; RANBP9 (BioGRID) [PMID 32203420]; RIF1 (BioGRID) [PMID 32203420]; RPS29 (BioGRID) [PMID 32203420]; SERPINH1 (BioGRID) [PMID 32203420]; SF3B5 (IntAct/BioGRID) [PMID 32203420]; SFXN1 (BioGRID) [PMID 32203420]; SIRT1 (IntAct/BioGRID) [PMID 19343720]; SKP1 (BioGRID) [PMID 32203420]; SLIRP (BioGRID) [PMID 32203420]; SNRPE (BioGRID) [PMID 32203420]; SPG11 (IntAct); SRSF5 (IntAct/BioGRID) [PMID 32203420]; STOML2 (BioGRID) [PMID 32203420]; TMEM263 (BioGRID) [PMID 32203420]; TXNDC12 (IntAct/BioGRID) [PMID 32203420].